NUMB (Homo sapiens): relations recorded in MSigDB transcription factor motif sets

NUMB has its expression controlled by HNF4A; LEF1; MAF; MYOG.